Organism: Homo sapiens
Source: Harmonizome dataset GeneRIF Biological Term Annotations
Set type: biological term
Association: gene-biological term associations from literature-supported statements describing functions of genes
Measurement: association by literature curation

Genes (31):
CDC25C CDKN2A CHMP1A CTCF DSPP EFNA4 ENPP2 FMR1 HHEX IDE ING4 KIF11 KIT KRT3 MC4R MIR17 MSX2 MYC PRG4 SDHD SHBG SHFM2 SLC41A1 SOX10 STX10
TERT TGM2 TWIST1 XG ZAP70 ZC3HAV1L

Gene set: boundary
